# glutamate 5-kinase activity

Organism: Drosophila melanogaster
Source: Gene Ontology annotations
Aspect: molecular function
Evidence codes: IDA direct assay; IEA electronic annotation

Catalysis of the reaction: L-glutamate + ATP = L-glutamyl 5-phosphate + ADP + H+.

Genes annotated directly (1):
- P5CS (Delta[1]-pyrroline-5-carboxylate synthase): enables, IDA PMID:35286254; IEA

Identifier: GO:0004349
Parent terms: is a phosphotransferase activity, carboxyl group as acceptor; is a amino acid kinase activity
